Organism: Xenopus tropicalis
Source: Gene Ontology annotations
Aspect: molecular function
Evidence codes: IEA electronic annotation; ISS sequence or structural similarity

Genes annotated directly (2):
- cmpk1: enables, IEA
- ak8: enables, ISS

GO term: dCMP kinase activity
Catalysis of the reaction: ATP + dCMP = ADP + dCDP.
Identifier: GO:0036431
Synonyms: ATP:dCMP phosphotransferase activity
Parent terms: is a deoxynucleoside phosphate kinase activity, ATP as phosphate donor
